# MP_ABSENT_VISUAL_EVOKED_POTENTIAL

Organism: Mus musculus
Source: MSigDB 2026.2.Mm, Mammalian Phenotype Ontology

absence of a characteristic electroencephalographic pattern recorded from the occipital area generated in response to retinal stimulation such as flashing lights or inverting a contrasting image; absence may indicate blindness

Members (5):
Cacna1f, Nyx, Crx, Aipl1, Tulp1

Exact source: MP:0010749
